GO term: purine-containing compound metabolic process
Species: Schizosaccharomyces pombe
Database: Gene Ontology annotations
Description: The chemical reactions and pathways involving a purine-containing compound, i.e. any compound that contains purine or a formal derivative thereof.
Identifier: GO:0072521
Synonyms: purine and derivative metabolic process; purine-containing compound metabolism
Parent terms: is a metabolic process
Child terms with annotated genes: purine nucleobase metabolic process (15); purine nucleotide metabolic process (92); acyl-CoA metabolic process (27); coenzyme A metabolic process (7); purine nucleoside metabolic process (20); urate metabolic process (3); purine-containing compound biosynthetic process (77); purine-containing compound catabolic process (33)
Aspect: biological process
Evidence codes: IEA electronic annotation

Genes annotated directly (1):
- ade1 (phosphoribosylamine-glycine ligase/phosphoribosylformylglycinamidine cyclo-ligase): involved in, IEA

Further genes annotated to more specific terms (144):
ach1, acl1, acl2, acs1, ada1, ade10, ade2, ade3, ade4, ade5, ade6, ade7, ade8, adi1, adk1, ado1, aps1, apt1, atp1, atp14, atp15, atp16, atp17, atp18, atp19,
atp2, atp20, atp3, atp4, atp5, atp6, atp7, atp8, atp9, caa1, cab4, cab5, cgs2, cut6, cyr1, dal1, dal2, dea2, dld1, dut1, eno101, eno102, erg12, erg8, fba1,
gcd1, gnd1, gpd3, gpm1, gua1, gua2, gud1, guk1, gut2, hal3, hcs1, hmg1, hpt1, hxk1, hxk2, iah1, idn1, idp1, inh1, isn1, lat1, lcf1, lcf2, leu5, lsc2,
maa1, mde1, mdh1, mri1, mta1, mvd1, ndk1, npt1, nrk1, odc1, pcd1, pcs60, pda1, pdb1, pdx1, pfk1, pgi1, pgk1, pgl1, pgm2, pkp1, pnc1, pos5, ppc1, prs5,
ptk1, pyk1, qns1, rbk1, rki1, rpe1, SPOM_SPAC1039.02, SPOM_SPAC10F6.17C, SPOM_SPAC16E8.17C, SPOM_SPAC17G6.03, SPOM_SPAC1805.16C, SPOM_SPAC1B1.02C, SPOM_SPAC24B11.05, SPOM_SPAC3A12.08, SPOM_SPAC3C7.13C, SPOM_SPAC3H5.11, SPOM_SPAC4A8.14, SPOM_SPAC694.03, SPOM_SPAC806.06C, SPOM_SPAC9.06C, SPOM_SPBC1683.02, SPOM_SPBC1778.03C, SPOM_SPBC800.11, SPOM_SPBC8D2.18C, SPOM_SPCC1620.06C,
SPOM_SPCC24B10.02C, SPOM_SPCC285.04, suc22, tal1, tdh1, the13, the4, tim11, tkt1, tpi1, ura1, urh1, urh2, uro1, utr4, vma1, vma2, xan1, zwf1
